Organism: Macaca mulatta
Source: Gene Ontology annotations
Aspect: molecular function
Evidence codes: IEA electronic annotation

Genes annotated directly: enables, IEA (12):
- HDAC7
- SIRT2 (sirtuin 2)
- HDAC3
- HDAC9
- HDAC4
- SIRT1 (sirtuin 1)
- HDAC10
- CITED1 (Cbp/p300 interacting transactivator with Glu/Asp rich carboxy-terminal domain 1)
- HDAC2
- HDAC6
- HDAC8
- HDAC5

Further genes annotated to more specific terms (11):
- MIER2 (MIER family member 2)
- HDAC1
- SIRT7 (sirtuin 7)
- SIRT4 (sirtuin 4)
- SIRT6 (sirtuin 6)
- SUDS3 (SDS3 homolog, SIN3A corepressor complex component)
- HDAC11
- SIRT5 (sirtuin 5)
- SIRT3 (sirtuin 3)
- MIER1 (MIER1 transcriptional regulator)
- MTA2 (metastasis associated 1 family member 2)

GO term: protein lysine deacetylase activity
Catalysis of the reaction: Removal of an acetyl group from a lysine residue in a protein.
Identifier: GO:0033558
Synonyms: protein deacetylase activity
Parent terms: is a deacetylase activity; is a catalytic activity, acting on a protein
Child terms with annotated genes: histone deacetylase activity (23); tubulin deacetylase activity (2)
